Organism: Homo sapiens
Source: Enrichr library Orphanet Augmented 2021
Set type: genes associated with a disease
Resource: http://www.orphadata.org/

Genes (101):
- AFF4 (ALF transcription elongation factor 4)
- AKAP11 (A-kinase anchoring protein 11)
- ALMS1 (ALMS1 centrosome and basal body associated protein)
- ANKIB1 (ankyrin repeat and IBR domain containing 1)
- ANKRD17 (ankyrin repeat domain 17)
- ANKRD26 (ankyrin repeat domain 26)
- APC (APC regulator of Wnt signaling pathway)
- ARFGEF2 (ARF guanine nucleotide exchange factor 2)
- ARHGAP12 (Rho GTPase activating protein 12)
- ARHGAP5 (Rho GTPase activating protein 5)
- ARHGEF12 (Rho guanine nucleotide exchange factor 12)
- ASCC3 (activating signal cointegrator 1 complex subunit 3)
- ATRX (ATRX chromatin remodeler)
- BDP1 (BDP1 general transcription factor IIIB subunit)
- BIRC6 (baculoviral IAP repeat containing 6)
- BMPR2 (bone morphogenetic protein receptor type 2)
- CAMSAP2 (calmodulin regulated spectrin associated protein family member 2)
- CEP290 (centrosomal protein 290)
- CHD9 (chromodomain helicase DNA binding protein 9)
- CLOCK (clock circadian regulator)
- CPLANE1 (ciliogenesis and planar polarity effector complex subunit 1)
- DLG1 (discs large MAGUK scaffold protein 1)
- DMXL1 (Dmx like 1)
- DNAJC10 (DnaJ heat shock protein family (Hsp40) member C10)
- DOCK7 (dedicator of cytokinesis 7)
- DPY19L4 (dpy-19 like 4)
- DST (dystonin)
- DYNC2H1 (dynein cytoplasmic 2 heavy chain 1)
- EEA1 (early endosome antigen 1)
- EXOC5 (exocyst complex component 5)
- FER (FER tyrosine kinase)
- FNDC3A (fibronectin type III domain containing 3A)
- FRS2 (fibroblast growth factor receptor substrate 2)
- GOLGA4 (golgin A4)
- GOLGB1 (golgin B1)
- HECTD1 (HECT domain E3 ubiquitin protein ligase 1)
- IPO7 (importin 7)
- ITGAV (integrin subunit alpha V)
- KIF5B (kinesin family member 5B)
- KTN1 (kinectin 1)
- LARP4 (La ribonucleoprotein 4)
- LRP6 (LDL receptor related protein 6)
- LTN1 (listerin E3 ubiquitin protein ligase 1)
- MAP4K3 (mitogen-activated protein kinase kinase kinase kinase 3)
- MED13 (mediator complex subunit 13)
- MIB1 (MIB E3 ubiquitin protein ligase 1)
- MYO9A (myosin IXA)
- NCKAP1 (NCK associated protein 1)
- NF1 (neurofibromin 1)
- NHLRC2 (NHL repeat containing 2)
- NUFIP2 (nuclear FMR1 interacting protein 2)
- PALS1 (protein associated with LIN7 1, MAGUK p55 family member)
- PANK3 (pantothenate kinase 3)
- PGAP1 (post-GPI attachment to proteins inositol deacylase 1)
- PIK3C2A (phosphatidylinositol-4-phosphate 3-kinase catalytic subunit type 2 alpha)
- PKN2 (protein kinase N2)
- PRKCI (protein kinase C iota)
- PTAR1 (protein prenyltransferase alpha subunit repeat containing 1)
- PTPN11 (protein tyrosine phosphatase non-receptor type 11)
- QSER1 (glutamine and serine rich 1)
- RAB3GAP2 (RAB3 GTPase activating non-catalytic protein subunit 2)
- RALGAPA1 (Ral GTPase activating protein catalytic subunit alpha 1)
- RANBP2 (RAN binding protein 2)
- RASSF8 (Ras association domain family member 8)
- RB1CC1 (RB1 inducible coiled-coil 1)
- RIF1 (replication timing regulatory factor 1)
- ROCK2 (Rho associated coiled-coil containing protein kinase 2)
- SKIC3 (SKI3 subunit of superkiller complex)
- SLK (STE20 like kinase)
- SMAD5 (SMAD family member 5)
- SMARCAD1 (SNF2 related chromatin remodeling ATPase with DExD box 1)
- SNX13 (sorting nexin 13)
- SOCS4 (suppressor of cytokine signaling 4)
- STRN3 (striatin 3)
- STXBP4 (syntaxin binding protein 4)
- TAOK1 (TAO kinase 1)
- TASOR2 (transcription activation suppressor family member 2)
- TJP1 (tight junction protein 1)
- TMTC3 (transmembrane O-mannosyltransferase targeting cadherins 3)
- TNKS (tankyrase)
- TNPO1 (transportin 1)
- TRIP11 (thyroid hormone receptor interactor 11)
- UBA6 (ubiquitin like modifier activating enzyme 6)
- UBE3A (ubiquitin protein ligase E3A)
- UBR3 (ubiquitin protein ligase E3 component n-recognin 3)
- UBR5 (ubiquitin protein ligase E3 component n-recognin 5)
- UGGT2 (UDP-glucose glycoprotein glucosyltransferase 2)
- USP34 (ubiquitin specific peptidase 34)
- USP45 (ubiquitin specific peptidase 45)
- USP9X (ubiquitin specific peptidase 9 X-linked)
- VPS13A (vacuolar protein sorting 13 homolog A)
- YES1 (YES proto-oncogene 1, Src family tyrosine kinase)
- ZBED6 (zinc finger BED-type containing 6)
- ZBTB41 (zinc finger and BTB domain containing 41)
- ZC3H14 (zinc finger CCCH-type containing 14)
- ZFYVE16 (zinc finger FYVE-type containing 16)
- ZMYM2 (zinc finger MYM-type containing 2)
- ZMYM4 (zinc finger MYM-type containing 4)
- ZNF638 (zinc finger protein 638)
- ZNF644 (zinc finger protein 644)
- ZZZ3 (zinc finger ZZ-type containing 3)

Set: Oculocerebrodental syndrome ORPHA:557003
